# permanent neonatal diabetes mellitus

Organism: Mus musculus
Source: Alliance of Genome Resources disease annotations
Evidence codes: IEA electronic annotation; TAS traceable author statement

A neonatal diabetes that has material basis in homozygous mutation in the glucokinase gene (GCK), heterozygous mutation in the KCNJ11 and INS genes, or by heterozygous or homozygous mutation in the ABCC8 gene.

Associated genes (6):
- Abcc8 (ATP-binding cassette, sub-family C member 8): implicated via orthology, IEA based on ABCC8 (Hsa)
- Gck (glucokinase): implicated via orthology, IEA based on GCK (Hsa)
- Ins1 (insulin I): implicated via orthology, IEA based on INS (Hsa)
- Ins2 (insulin II): implicated, TAS (Ins2<Akita>) PMID:9593767 | implicated via orthology, IEA based on INS (Hsa)
- Kcnj11 (potassium inwardly rectifying channel, subfamily J, member 11): implicated, TAS (Gt(ROSA)26Sor<tm1(CAG-Kcnj11*,-GFP)Nich>) PMID:19187772; TAS (Gt(ROSA)26Sor<tm1(Kcnj11*V59M)Fmas>) PMID:20595581; TAS (Gt(ROSA)26Sor<tm1(Kcnj11*V59M)Fmas>) PMID:19065048 | implicated via orthology, IEA based on KCNJ11 (Hsa)
- Ptf1a (pancreas specific transcription factor, 1a): implicated via orthology, IEA based on PTF1A (Hsa)

Identifier: DOID:0060639
Synonyms: PDMI; permanent diabetes mellitus, of infancy; permanent neonatal diabetes mellitus (PNDM); PNDM
Parent terms: is a autosomal dominant disease; is a autosomal recessive disease; is a neonatal diabetes mellitus
